costamere
Sus scrofa, Gene Ontology annotations

Regular periodic sub membranous arrays of vinculin in skeletal and cardiac muscle cells, these arrays link Z-discs to the sarcolemma and are associated with links to extracellular matrix.

Identifier: GO:0043034
Parent terms: is a cellular anatomical structure; part of myofibril
Aspect: cellular component
Evidence codes: IBA biological aspect of ancestor; IEA electronic annotation; ISS sequence or structural similarity

Genes annotated directly (2):
- SMPX (small muscle protein X-linked): is active in, IBA | located in, IEA
- VCL (vinculin): located in, ISS; IEA

Genes annotated directly: located in, IEA (5):
- AHNAK (AHNAK nucleoprotein)
- KRT19 (keratin 19)
- FXR1 (FMR1 autosomal homolog 1)
- PGM5 (phosphoglucomutase 5)
- SVIL (supervillin)
